GO Molecular Function Annotations 2023
Organism: Homo sapiens
Source: Harmonizome
curated annotations of genes with molecular functions

RIDA (2-iminobutanoate deaminase activity)
NMUR1, NMUR2 (neuromedin U binding; Interacting selectively and non-covalently and stoichiometrically with neuromedin U, a hypothalamic peptide involved in energy homeostasis and stress responses. (Gene Ontology, GO_0042924))
LPGAT1 (lysophosphatidylethanolamine acyltransferase activity)
PGBD5, THAP9 (transposase activity; Catalysis of the transposition of transposable elements or transposons. Transposases are involved in recombination required for transposition and are site-specific for the transposon/transposable element. (Gene Ontology, GO_0004803))
B9D1, PTCH1, PTCH2 (hedgehog receptor activity; Combining with a member of the hedgehog protein family and transmitting the signal across the membrane to initiate a change in cell activity. (Gene Ontology, GO_0008158))
AQP8, AQP9, SLC14A1 (urea channel activity; Catalysis of facilitated diffusion of urea (by an energy-independent process) involving passage through a transmembrane aqueous pore or channel without evidence for a carrier-mediated mechanism. (Gene Ontology, GO_0015265))
MSRA (L-methionine:thioredoxin-disulfide S-oxidoreductase activity)
FICD, SELENOO (protein adenylyltransferase activity; Catalysis of the reaction: ATP + protein = diphosphate + adenylyl-protein; mediates the addition of an adenylyl (adenosine 5'-monophosphate; AMP group) to specific residues of target proteins. (Gene Ontology, GO_0070733))
MBOAT2 (1-alkenylglycerophosphoethanolamine O-acyltransferase activity; Catalysis of the reaction: 1-alkenylglycerophosphoethanolamine + acyl-CoA = 1-alkenyl-2-acyl-glycerophosphoethanolamine + CoA. (Gene Ontology, GO_0047166))
NUDT2 (bis(5'-nucleosyl)-tetraphosphatase (symmetrical) activity; Catalysis of the reaction: P(1),P(4)-bis(5'-adenosyl) tetraphosphate + H(2)O = 2 ADP + 2 H(+). (Gene Ontology, GO_0008803))
UFC1 (UFM1 conjugating enzyme activity)
TMEM266 (gated channel activity; Catalysis of the transmembrane transfer of a solute by a channel that opens in response to a specific stimulus. (Gene Ontology, GO_0022836))
MUTYH (adenine/guanine mispair binding)
PRDX1, PRDX2, PRDX3, PRDX4, PRDX5 (thioredoxin-dependent peroxiredoxin activity)
GFUS (GDP-4-dehydro-D-rhamnose reductase activity; Catalysis of the reaction: GDP-6-deoxy-D-mannose + NAD(P)+ = GDP-4-dehydro-6-deoxy-D-mannose + NAD(P)H + H+. In the reverse reaction, a mixture of GDP-D-rhamnose and its C-4 epimer is formed. (Gene Ontology, GO_0042356))
SIRT4 (NAD-dependent protein biotinidase activity)
SLC6A2, SLC6A3 (norepinephrine:sodium symporter activity; Catalysis of the transfer of a solute or solutes from one side of a membrane to the other according to the reaction: norepinephrine(out) + Na+(out) = norepinephrine(in) + Na+(in). (Gene Ontology, GO_0005334))
AMBP, CCDC144A (calcium oxalate binding; Interacting selectively and non-covalently with calcium oxalate, CaC2O4, a salt of oxalic acid. In animals, it may be excreted in urine or retained in the form of urinary calculi. (Gene Ontology, GO_0046904))
BLVRB (riboflavin reductase (NADPH) activity; Catalysis of the reaction: reduced riboflavin + NADP+ = riboflavin + NADPH + 2 H+. (Gene Ontology, GO_0042602))
GPNMB, HPSE, SDCBP, SEMA5A, TNC (syndecan binding; Interacting selectively and non-covalently with syndecan, an integral membrane proteoglycan (250-300 kDa) associated largely with epithelial cells. (Gene Ontology, GO_0045545))
MFSD2A (lysophospholipid:sodium symporter activity)
EARS2 (glutamate-tRNA(Gln) ligase activity; Catalysis of the reaction: tRNA(Glx) + L-glutamate + ATP = glutamyl-tRNA(Glx) + diphosphate + AMP. (Gene Ontology, GO_0050561))
CPS1 (carbamoyl-phosphate synthase (ammonia) activity; Catalysis of the reaction: 2 ATP + CO(2) + H(2)O + NH(4)(+) = 2 ADP + carbamoyl phosphate + 5 H(+) + phosphate. (Gene Ontology, GO_0004087))
VNN1, VNN2 (pantetheine hydrolase activity; Catalysis of the reaction: (R)-pantetheine + H(2)O = (R)-pantothenate + cysteamine. (Gene Ontology, GO_0017159))
PGS1 (CDP-diacylglycerol-glycerol-3-phosphate 3-phosphatidyltransferase activity; Catalysis of the reaction: sn-glycerol 3-phosphate + CDP-diacylglycerol = 3-(3-sn-phosphatidyl)-sn-glycerol 1-phosphate + CMP + H(+). (Gene Ontology, GO_0008444))
LPGAT1 (2-acylglycerophosphocholine O-acyltransferase activity)
CYP24A1, CYP3A4 (1-alpha,25-dihydroxyvitamin D3 23-hydroxylase activity)
PAICS (phosphoribosylaminoimidazole carboxylase activity; Catalysis of the reaction: 5-amino-1-(5-phospho-D-ribosyl)imidazole-4-carboxylate + 2 H(+) = 5-amino-1-(5-phospho-D-ribosyl)imidazole + CO(2). (Gene Ontology, GO_0004638))
SLC6A2, SLC6A3 (dopamine:sodium symporter activity; Catalysis of the transfer of a solute or solutes from one side of a membrane to the other according to the reaction: dopamine(out) + Na+(out) = dopamine(in) + Na+(in). (Gene Ontology, GO_0005330))
IL10 (interleukin-10 receptor binding; Interacting selectively and non-covalently with the interleukin-10 receptor. (Gene Ontology, GO_0005141))
